Organism: Rattus norvegicus
Source: Alliance of Genome Resources disease annotations
Further genes annotated only to more specific terms: 1032
Evidence codes: IDA direct assay; IEA electronic annotation

Associated genes (27):
- Etv6 (ETS variant transcription factor 6): implicated via orthology, IEA based on ETV6 (Hsa)
- Serpine1 (serpin family E member 1): implicated, IDA PMID:20539915
- Cyp2c66 (cytochrome P450, family 2, subfamily c, polypeptide 66): implicated via orthology, IEA based on CYP2C19 (Hsa)
- B4galnt2 (beta-1,4-N-acetyl-galactosaminyl transferase 2): implicated via orthology, IEA based on B4GALNT2 (Hsa)
- B3galnt1 (beta-1,3-N-acetylgalactosaminyltransferase 1 (globoside blood group)): implicated via orthology, IEA based on B3GALNT1 (Hsa)
- Abo3 (histo-blood group ABO system transferase 3): implicated via orthology, IEA based on ABO (Hsa)
- Cyb5a (cytochrome b5 type A): implicated via orthology, IEA based on cytb-5.1 (Cel)
- Gstm1 (glutathione S-transferase mu 1): implicated via orthology, IEA based on GSTM1 (Hsa)
- Cyb5b (cytochrome b5 type B): implicated via orthology, IEA based on cytb-5.1 (Cel)
- Xk (X-linked Kx blood group antigen, Kell and VPS13A binding protein): implicated via orthology, IEA based on XK (Hsa)
- Gstt1 (glutathione S-transferase theta 1): implicated via orthology, IEA based on GSTT1 (Hsa)
- Cyp2c6 (cytochrome P450, family 2, subfamily C, polypeptide 6): implicated via orthology, IEA based on CYP2C19 (Hsa)
- Abo2 (histo-blood group ABO system transferase 2): implicated via orthology, IEA based on ABO (Hsa)
- Cyp2c24 (cytochrome P450, family 2, subfamily c, polypeptide 24): implicated via orthology, IEA based on CYP2C19 (Hsa)
- Gstm2 (glutathione S-transferase mu 2): implicated via orthology, IEA based on GSTM1 (Hsa)
- Cyp2c55 (cytochrome P450, family 2, subfamily c, polypeptide 55): implicated via orthology, IEA based on CYP2C19 (Hsa)
- Mefv (MEFV innate immunity regulator, pyrin): implicated via orthology, IEA based on MEFV (Hsa)
- Ugt1a1 (UDP glucuronosyltransferase family 1 member A1): implicated via orthology, IEA based on UGT1A1 (Hsa)
- Vdr (vitamin D receptor): implicated via orthology, IEA based on vdra (Dre)
- Pklr (pyruvate kinase L/R): implicated via orthology, IEA based on PKLR (Hsa)
- Gstp1 (glutathione S-transferase pi 1): implicated via orthology, IEA based on GSTP1 (Hsa)
- Mthfr (methylenetetrahydrofolate reductase): implicated via orthology, IEA based on MTHFR (Hsa)
- Bcl2l1 (Bcl2-like 1): marker via orthology, IEA based on BCL2L1 (Hsa)
- Abo (ABO, alpha 1-3-N-acetylgalactosaminyltransferase and alpha 1-3-galactosyltransferase): implicated via orthology, IEA based on ABO (Hsa)
- A4galt (alpha 1,4-galactosyltransferase): implicated via orthology, IEA based on A4GALT (Hsa)
- Muc1 (mucin 1, cell surface associated): marker via orthology, IEA based on MUC1 (Hsa)
- Pon1 (paraoxonase 1): implicated via orthology, IEA based on PON1 (Hsa)

Disease: hematopoietic system disease
A disease of anatomical entity that has material basis in hematopoietic cells.
Identifier: DOID:74
Synonyms: Blood Disease; blood diseases; blood disorder; blood dyscrasia; disease of haematopoietic system; disease of hematopoietic system
Parent terms: is a disease of anatomical entity; is a Hemic and Lymphatic Diseases
Child terms with annotated genes: Kabuki syndrome (2); pancytopenia (5); blood coagulation disease (365); anemia (346); Rh isoimmunization (1); blood group incompatibility (1); bone marrow disease (395); blood protein disease (215); polycythemia (27); polyagglutination (1); Hematologic Neoplasms (514); acanthocytosis (1); leukocyte disease (309)
